GO term: alpha-2A adrenergic receptor binding
Species: Xenopus tropicalis
Database: Gene Ontology annotations
Description: Binding to an alpha-2A adrenergic receptor.
Identifier: GO:0031694
Parent terms: is a adrenergic receptor binding
Aspect: molecular function
Evidence codes: IBA biological aspect of ancestor

Genes annotated directly (1):
- aplp1 (amyloid beta precursor like protein 1): enables, IBA
